Relations of Homo sapiens ANKRD19P in curated interaction databases, through Pathway Commons

ANKRD19P interacts with TRIM25 (BioGRID) [PMID 29117863].